Organism: Mus musculus
Source: miEAA, GO Annotations indirect mature

microRNAs (2):
- mmu-miR-340-5p
- mmu-miR-9-5p

microRNA set: Krueppel-associated box domain binding (GO:0035851)
